HA-E2F1 MCF-7 hg19
Homo sapiens, Enrichr library ENCODE TF ChIP-seq 2015

Set type: target genes near binding peaks of a transcription factor in ChIP experiments
Resource: http://genome.ucsc.edu/ENCODE/downloads.html

Genes (2000):
MTRF1L FAF1 TYK2 LOC100505826 SDR42E1 FAM24B LINC00475 RTKN2 KLHL7 MIR1469 RAB3GAP2 INCA1 ACAD9 DYNC1LI1 LOC100507501 RAB19 DYNC1LI2 FRMD8 DSCAM-AS1 TRIM59 COA1 ZNF224 ZNF589 SF3B2 LOC148189
SCFD2 SUMF1 NUDC LUZP1 PFKFB2 IBA57 CREBL2 DHX8 CCNJ ZDHHC8BP GINS4 ZNF669 HS3ST1 MSL2 TMEM91 ZNF799 SMG9 SLC25A1 B9D1 CZIB DYNLL1 GET1 THUMPD2 MMAB IFT140
BACC1 GTF2F2 USPL1 LOC284023 SHPK CEP76 UBE2D4 HERC1 TRAM1 VPS18 B4GALT1 PEF1 BRK1 IFT56 YAE1 KAT5 GRAMD1C MKRN2 DHDH MFSD1 CC2D1A SNRPD2 VPS26C BCKDK DPY19L4
PTRH1 MTMR6 NAPA ATAD5 PARN MYO1D MSMO1 TTC8 SUCLG1 IQCC ANGEL1 TBX6 GALNT18 RPL21 ALG10B COBLL1 NDUFS3 TFF3 DNAJC14 PPA1 CFAP43 DTL CLTB SUCLG2 SWT1
MYO9A MXD3 SYT10 FKBP4 RPS6KA4 IQCB1 PSMG2 CLPB STK4 GFM2 RPRD1B ZCRB1 CASP8AP2 NUP107 TASP1 DNAJC25-GNG10 IDUA SMYD5 RAD18 PRXL2C PSMD13 MTF2 PDSS1 MVD FAM47E-STBD1
RPS16 PER1 ZNF345 HOXC13 INPP4B STMN1 CCDC74B PLEKHF1 CCNT2 LCMT1 FAM120B ETFA VPS35L H3C8 DPP7 SLC25A11 YIPF3 FAM81A DSCC1 PPP5C NBPF3 NUDT18 CEP43 TMEM150A ARVCF
DNAJB1 SPTLC1 DPP3 SLC4A11 EPHA4 ASAH2B FBXL20 TP53 SPART-AS1 POP1 FCHO2 ESS2 CDIN1 PIEZO1 NDUFB3 KIF2C GON7 MICOS10 DCDC1 PSMG1 MYL12A EPM2AIP1 SPCS1 CHM GTSE1
BBS5 EME1 WNT10B PRRT3 C9orf40 CLASP2 MOSPD2 LOC100302401 UFM1 NCOA6 RUNDC1 SKA3 LOC441242 BPHL LOC253039 MCOLN3 GRIPAP1 ANAPC4 DEF6 WDR25 STXBP5L KXD1 TRIP4 SYT1 TGS1
TECR LEO1 ASPH EPHX1 HACD2 TBC1D15 QTRT1 BMS1 SRRD INTS5 ANKRD36B ZNF32 POLR1F NGDN DENND3 ASXL1 WASHC4 ATP6V0B SARAF ITGB4 TOR1A NDUFS8 BRF1 CCND1 ATP5F1E
GOLGB1 SNX16 ZWILCH PRELID2 KIF9 ZNF783 LOC100288432 SPSB2 TBC1D13 CKLF ERBB3 INPP5K TMEM184A SLC9A7 ALS2 ABTB1 MANSC1 ANO8 MRPS18A ZNF296 HSPA8 LOC728730 DNAJC7 PKN3 SCD5
SYTL2 RASSF7 WNT11 GBF1 CLCN2 ILF2 MKNK1 AP5M1 LOC375190 SGF29 BCL9L DCTN5 DAPK2 EID2B TIFA ZIC2 GCA C1GALT1C1 WRAP73 PARS2 C19orf47 XPA ADAT3 FKBP1A-SDCBP2 CMTR1
SNX14 PKMYT1 RNF144B H2BC11 IDNK NAA20 ADK WDR19 ATG101 CHERP USP45 CDC27 UNK CRISPLD2 CREG2 C1orf115 COX6B1 ORC3 TMED7-TICAM2 PBK TRMT5 RPE DTNB DDX46 POT1
YTHDF3 ZNF680 COX4I1 RNF207 RPS4X NEK11 CIBAR1 NUP58 ATPAF2 NFATC4 MARCHF10 COMMD2 MAP3K13 C11orf58 TERF2 C11ORF48 NUDCD1 DCAF11 IFT25 LOC100130950 CEP295 PPP6C BLTP3A LOC100505549 ZNF615
FBXO48 FOXJ2 DARS1 ZNF862 DNAH7 LOC146336 PRICKLE3 LOC100506233 ANAPC1 EIF2B3 C6orf120 MSX2 ATRIP GAPDH LOC100507053 GLI4 LOC100506433 FFAR2 RPA2 PDS5B CEP131 PDE7A RRP7BP POLE4 EIF4A2
ERBB2 E2F6 ZNF354A RRN3 RACGAP1 FBXO42 ARHGAP5-AS1 SFXN3 HINT3 LOC100506649 ETNK1 RPSA RBBP4 UBL7 CDPF1 SMIM13 TM2D1 ASCC3 OAS3 CALM1 RNF121 COMMD3-BMI1 RBM45 NOL7 PARK7
HMGCLL1 SPATS2 XRCC5 DDX23 CDC23 CCDC138 NUDT22 SLTM LRRC8B CNTD1 PDAP1 PEBP1 HPS4 FASTKD4 FHAD1 NSMCE3 TOM1L1 TEF KIAA0825 ZNF816-ZNF321P KIAA0586 DNAJC4 DSG2 CFAP20DC HLF
HILPDA DUSP1 LOC100131067 PRSS23 ZNF419 NOC3L RAMAC ZC2HC1A MRPL27 CTHRC1 LOC440600 HSCB TMED1 NIF3L1 CMC1 TMEM14B ALDH5A1 PPP1R37 PET117 LOC100294362 IL6R CDV3 ZBTB35 ZNF551 AIMP2
PSAP CLINT1 DSP SDHC KIF24 MAPKAPK3 GDI2 SEPHS2 NDUFB10 TRIM25 CD274 MCMBP KIF11 PAK4 TP53TG1 ARHGAP44 PLCL2 MRPL45P2 PPP1R42 SCD MSH2 LAMTOR2 TIMM8A ZNF566 SLC22A17
CPD TBCB SDC4 ASH2L MMS22L GCAT PBRM1 ABHD14B CCDC180 STX5 UNC5B NAPB N4BP2 KLF6 RECQL4 IK MAML1 VIRMA NVL PPP2R1A RIOK1 TPST1 SUPT7L DUSP23 MRPL11
RBM5 NFYA HAX1 ZMAT5 MED8 FLJ22184 SAFB LOC730227 SMC1B UVRAG EEA1 RASGRP1 SRP19 EML4 AP2M1 PSMD2 PIGM COX10 XPNPEP1 UQCRC1 CFAP298 PTGR2 TTC21B TFAM ENOSF1
DHX57 RPL32P3 DDX19A KLHL18 LOC100287482 ROPN1L PAIP2 TPCN2 NOP14 KIF18B FAM185A SF3B5 SPHK2 OPA3 GUSBP1 NXF1 FLJ34208 LOC441177 GJC3 NECAP1 MRPS25 NIPA1 SIRT2 BCCIP ERAL1
STIMATE NADK2 DPH3 YWHAH ZNF770 FBXW8 CFAP58 IFT46 DIS3L2 GON4L PUSL1 RAI14 LARS1 ZBED5 B3GALT4 UBA1 PET100 ZNF696 STYK1 LOC100287015 PRKAB2 WDPCP GTPBP4 DCBLD2 COMMD1
ALAD LOC285074 LOC399815 SMC6 RPS3A ZHX2 THADA SAXO6 TMEM70 SCNM1 MARK1 PDCD11 ABCA11P AATF GUF1 C11orf52 SLC26A5 HOXC4 H2BC13 CCDC191 ULK3 KPNA6 GTF2F1 CFAP91 HSPA6
BABAM2 TERC PANX1 EIF4E2 SPC24 COIL PERP DPYD HMOX1 EIF1B PDE1B ADAMTS19 NR1H2 ARL3 MITF SELENOK DPP9 SULT2B1 ZRSR2 TM9SF2 EIF3L PRKAB1 PARP16 TRIM44 CALU
SHARPIN SACK1G GLOD4 LIN54 N4BP3 CCT3 SETD6 PFDN2 FARS2 PPP1R36 LMBRD2 RIT1 RTN4IP1 MIMS1 POLR2K TUBE1 LNP1 COA4 TSLIG3C CDC37L1 SNHG29 ADSS2 SSR1 LAMB1 DHDDS
SNX5 WARS2 PRR29 MLXIPL ARMCX6 KCNK5 GSAP SEC23B PGAM1 PYM1 TLE4 GTF2H1 PIP4K2C UBE4B NMNAT1 TEX9 CEP83 GGH TMED8 AIP RPS6KB2 TRMT1L RPS27L LETMD1 APEX1
EDEM3 BNIP3L SKIC3 AP1S3 LOC100132273 HIGD2A CD164 INTS8 USP18 BRPF1 SCYL3 CFAP418 TSC22D3 SPRYD4 ARMH3 SART1 NSUN6 ACOT9 POP4 PPP2R5A LOC100507266 NIPSNAP3B MAGOHB CLHC1 KDM1A
LIMK2 ALG8 PKP1 UXS1 E2F4 SLC16A13 LENG8 LRRC49 E2F2 RRP7A ACP2 TRMO OLFML2A CENPK TTF1 SLFN5 RPIA HMGA2 WDR27 EXOC5 EPN3 RNU11 FAM216A RPAP1 SEMA3C
MTBP LYSET CLDN1 RPUSD3 MIR639 RPL10A POLR3K OPHN1 C1orf159 COPS9 SNRNP40 ARHGEF2 CEP44 PNKD PTAR1 C3orf38 NMU SERPINB1 ARSK MTG2 C6orf52 EPCIP-AS1 TRIB3 ARHGEF37 ZSWIM5
ANKFY1 PHF5A PPOX MRE11 INVS EIF4A1 TK1 UTP20 SPRING1 TSFM MRPS16 PPP1R15B METTL4 POLR2B RPL36AL CALHM2 HYKK CPNE1 FTCDNL1 DNAJC3 DHX35 PPHLN1 NENF STARD9 KIF20B
DNAL1 DNAAF10 ZNF610 UGGT2 GGA3 CFAP61 PLAAT3 PIK3CD DLG1 ZNF777 CUEDC2 APBB3 ZBTB8B ROMO1 ZC3H11A SAP30BP AKAP9 RAB6B PRMT9 USP51 RTN4RL1 RNASEH1-DT MFAP1 TTC23L TBC1D12
SDF2L1 PSMC5 GTF3C5 SAV1 TBC1D7 ADSL NSUN5 SDHB RBMX2 ATRX ESR2 SGO1 UGGT1 POLR1A GOLIM4 KHNYN LOC100287765 PDK1 EIF1AD MSL3B AP1M2 NDUFB4 NCKIPSD ATP13A2 MIB2
LOC100131089 C3orf52 ZNF548 ZNF83 PJA2 RPS23 MYO10 DPM1 SNHG11 HDAC11 IRAK4 IL11RA HINT2 PRDM4 VPS13C BCAR1 TMA7 ANXA7 OSBPL11 NET1 PHOSPHO2 H3C12 VGF ABCB6 ASB13
SLC3A2 FBXO24 TACO1 GNL3L RPS3 PPM1K SUPT3H ZNF101 CCNYL1 SKAP2 ATXN7 LOC100506963 XRCC3 CPSF2 RPP30 NDUFB6 EID2 PHTF2 MECR STIMATE-MUSTN1 BCKDHB DIDO1 EMC2 HBS1L SEPTIN8
CEP112 OIP5-AS1 PLSCR3 ATP13A1 ZDHHC4 COMMD4 CCAR1 CD320 SRSF11 NFKB2 SLC38A6 PSMA2 MGC16275 HEATR1 KDM3A SCLT1 CABYR EIF5A2 TMCO4 FKBP1A LOC100128398 ADCK5 NPRL2 PAN2 IPO8
CAMK1 GXYLT1 TTC27 DANCR IFT38 MTHFD2L RAB18 RABGGTA PPP3CC SMYD2 ABCA7 TRAPPC6B RIBC2 PTPN14 HAUS5 SMIM29 PHLDA1 TMEM18 RIMKLB HOXC5 WNT5A LOC388906 P4HB ZNF530 TTLL6
INSIG2 CMPK2 EXOSC2 APLP1 CFAP184 ASXL2 GUK1 SRM NF2 ZNF141 DPAGT1 IKZF3 OTUD7B SLC31A1 ZNF239 GEN1 COX17 ADIRF DNMBP NDUFA2 SPC25 GRPEL2 DGKE MPHOSPH10 RBM4
ZNF749 XRCC4 CDKAL1 NXT1 CYB5B ZNF408 PSMA5 FLJ33065 CEBPZ BTBD9 FAM110A CHMP4B EXO1 ZBTB17 LOC728752 UBR2 INCENP TAFA4 ELL3 MRM2 ACSL3 FOXRED2 AMPH LOC284408 LOC641298
XRCC2 LOC595101 RNF139 FLJ13224 ZNF451 ST6GALNAC2 DIXDC1 COL5A1 RND3 ARFGAP3 RMND5A RNF31 BEND6 ENDOD1 OGG1 NUF2 GADD45G SLC25A20 PRPF6 NUDT19 ZNF552 POLD1 GAS6 CCDC66 LOC147727
USP25 GABPB2 TMEM268 ZNF816 POLR2J4 DDB2 FAHD2A TMEM223 SSBP1 BRAT1 YWHAE CAB39L POLR3F CMTM3 MINDY4 KDELR3 CCDC127 NDUFAF7 RHNO1 ALDH1B1 BEND3 TMED10 YTHDC1 RAB5C ERCC5
CDR2 CDKN2AIP KLHL12 C17orf75 TJP1 ATR NUSAP1 SDAD1 LRTOMT LOC100616668 IAH1 TMEM53 SNHG32 SEC31A MAGI3 PITHD1 PACRGL ENPP1 SLC46A3 ASH1L RNF8 HJURP TNS4 MINK1 LOC100134713
AK7 FAM171B RDH11 SREK1IP1 DENR WSB1 ATP6V1B2 EHHADH EIF2B5 IRF2BP1 IFT52 PWP2 MIR3175 PEX14 APMAP SLC22A15 GTF2A1 ERCC6L TMTC3 JRKL TAF1B NDUFAF6 WDR81 MCRS1 TMEM255B
SFXN4 NIT1 ZNF414 SPINDOC CIITA ADGRG6 LRRC56 LOC646762 MRPL45 LRRC57 NAXE ATG4C FAM24B-CUZD1 ZNF576 ZNF527 HPS1 ZNF184 TUFM NRM CEBPG GPR180 MRPL46 EPB41L4A-DT CCDC134 KBTBD4
ASTE1 WASF2 TMEM256 DNAI1 UGT8 RGS2 MRPL9 SLF1 KBTBD6 CPSF1 TMEM38B ZFR ZRANB3 FAM168B ZNF230 ZFAND5 WASHC3 DDB1 POLG THSD1P1 TESK2 TGDS AKIRIN2 WBP11 G6PD
KRIT1 ZNF8 LSG1 UBXN1 KRABD4 RAD21-AS1 ERCC6 SAYSD1 ADAT2 MRNIP COX14 ATP6V1H KANSL1L NSL1 UBQLN1 HS1BP3 PSRC1 PSMD1 CEP55 DEPDC5 TUSC2 TROAP PRELID3A FAAH NPAT
LIMCH1 LOC100507634 MATCAP2 SLC35B3 ZNF790 MIR658 MIS18A PHRF1 ANAPC7 QARS SNHG12 RALGAPA2 ZNF562 MTO1 CLMB VPS33B VAX2 LOC401052 ZNF496 ANKEF1 PAQR4 U2SURP PIGL ESYT3 ACADS
C11orf65 DYNC2I1 CENPC TMEM135 RNF135 SYNGR2 FBXO9 CRPPA KLHL28 RAPH1 ZDHHC24 GGA2 C8orf48 STX12 BTBD6 TMEM52 RUNDC3B MRPS27 PNN TMEM79 MRPS31 PEX3 DNAJC16 SUCO SEMA6C
C8orf82 DNAJC24 LRRC40 SLC9B1 BUB1B ERICH6 VCF1 MPHOSPH6 TMEM39A ALKBH2 LOC387723 TMEM63A HSDL1 PCNT ZNF468 PLS1 TARS2 SPINT2 ANXA11 LOC100129858 CYB561D1 STOML1 ME1 PALB2 SF3B1
DCLRE1B SHISA9 LAD1 F2RL1 LOC100287177 ZNF670-ZNF695 RDM1 NUTF2 NEURL2 TTC33 HPS3 CRTAP TMEM167A LIG1 CLNS1A KCNK6 COX18 DUS4L DAAM2 LAS1L SFXN2 SERGEF ZNF875 METAP1D MRPS11
DTD2 PRKN MRPL15 IMP3 CLN3 ZNF670 MIPOL1 SUGT1P3 SDF2 DR1 ABCG2 SPTLC2 MORN2 PAQR3 SAAL1 ABCD3 STRIP2 FAM86EP UBE2A ATP6V0C CENPO CCDC167 SNIP1 TMEM14A POP5
LOC645513 INAVA NUBP2 RFK AAK1 PXMP4 NUP88 MLLT3 DUSP4 RPGR GCC1 LOC100130992 NIP7 AKAP5 KLF5 SNRPF RPL21P28 PABPC1L BBS12 RPRM DLX3 SLC46A2 LOC400084 DUSP2 INTS13
TMEM39B NFE2L3 ALG12 EXOSC1 IPO11 LOC100506207 ZNF317 TBC1D1 DENND1B OSBPL6 ZNF700 H2AX UQCRH HNRNPA1L2 PRMT1 GBX2 TMEM106C NELFB CMC4 RFT1 AP3S1 LDLRAP1 ELAPOR1 MANBA MRPS33
DDX20 P2RY2 SPICE1 ASPSCR1 G2E3 ZNF343 C1orf50 LMTK2 FMNL2 ERCC6L2 HTR3A LINC01547 PAX5 BLM MCOLN1 PIK3R3 ZW10 LOC100506714 MCM8 OIP5 MLYCD TXNDC11 VWA3B NIT2 SNX2
NFS1 CDK19 TBCE WDR7 ZNHIT2 STIL C9orf78 EFCAB11 SMIM11 FICD STAM SPG7 PARPBP TRAIP PRPSAP1 MT2A TMX1 DRC3 NDUFV1 ZNF644 CYP4F22 PAQR8 AFG1L PFKFB3 WDR44
ELOC GUSBP2 ELOVL4 CYRIB HOTTIP CKLF-CMTM1 TDP2 TMEM167B RPS7 LOC730091 CACUL1 CEP70 PLD3 COMMD3 OPA1 LOC340544 TSC22D2 OAZ1 POLR2C DNM1 RAB40C DTWD1 CCDC24 WFDC3 LOC338739
LOC100505783 C18orf32 ARHGEF28 SV2C NHSL2 GRHPR YBEY NUCB1 DNTTIP1 CFAP77 RAD51AP1 RNF149 KRR1 TMEM35B LOC100129518 LOC100505483 PUM3 NHLRC1 VDR OCIAD1 DNAJC11 SLC25A12 UBE2V1 MCEE MORC4
MMUT PHF11 TOPBP1 SLC16A1 FBXO43 IRAK1BP1 SEC63 UBE2Q2P1 MBD2 GIT2 MAD2L1 DRG1 HPCAL4 ZNF44 KDF1 USP24 KLHDC4 RPS15A ADPGK RPS6KA5 SIKE1 FAM181B CAMKMT PRKAR2B MTRF1
TFB1M PPDPF RNF4 NUFIP1 FAM199X DMAC2 CEP250 MAP3K14 TMSB4X ENDOV CCDC34 RSF1 BTD TOP2B LRRC1 PGBD1 C5orf22 UPF1 UPF2 FBXL17 COLGALT1 DMXL2 TIPIN SRPK1 GNL2
F11R ANKRD16 ZNF256 LSM7 LOC80054 ETF1 ATP12A IARS1 MYBBP1A SASS6 PSMA3 CRLS1 UCHL3 RBM12 MLF1 NMRK1 CT62 NSA2 CRYL1 IMPDH2 PLAGL2 PTPN21 TNFRSF1A KLHL32 ABLIM2
POMGNT2 BACE1 ZNF850 ZCCHC7 TAB1 NUP43 PREPL RPF2 HLCS MRPS10 ZDHHC17 DZIP3 PIBF1 TARBP2 CBLL1 DDX11L2 C10orf88 FTH1 FABP5 TRPT1 SNX18 IPO9 LTBP1 PPP1R2 OGDHL
PIGN H3C2 SPTAN1 WHAMMP3 LOC144486 C19orf48P AARSD1 GAPVD1 UBXN8 POLR3C EXO5 SPPL2B GTPBP1 C1D USP8 SMCHD1 PDLIM7 HSP90AB1 TICAM1 SCARB2 ACAD11 LSM14B SLC35G1 MORN1 VCPKMT
LOC645431 UBE3D WDFY1 DYRK3 BRI3BP PRPF18 EFHD2 ATE1 UBL4A HSPA13 SYNRG VASH2 ROCK2 RSAD1 THOC5 ATIC THOC6 BRME1 PILRB EXPH5 SF3A2 CLPP ZC3H18 DDIAS TMED7
LOC100499484 MAP2 HAUS2 TRAPPC4 SCAP ARMC7 PDHA1 CRACR2B IFT22 NFE2L1 SEC61A1 EYA3 RAPGEF6 CPNE4 ESPL1 CPQ AGO3 WDR76 RAB17 TAF3 CEP41 CRLF3 CCDC88A POLR2M DCAF7
RDH13 HECTD2 PYGO2 PCNA OSTC SLC30A6 PRXL2B MTMR7 CCDC82 SRD5A1 NWD1 RRM2B DNASE2 FAM76A ZNF394 ADAMTS17 PYCARD CDIPT TMEM126B TDRKH SAMHD1 LAGE3 ZNF324 CHAF1A MSX1
CCDC13 FAM111A COPS4 C2CD3 SLC9A2 MNX1-AS1 DHRS4L1 GPX4 VCL KRTAP12-2 CCDC163 NFIA EZR OSGEP RBM28 CEP152 LOC100131208 GBA1LP WARS1 PYCR2 DNAAF8 ATRNL1 MTIF2 TMEM185B GABPB1-IT1
PRR14L VPS11 TMEM256-PLSCR3 SGTA ATP5F1D ALG3 LOC100289361 CMAS GMPPB RNF34 FAM229B HPS6 ZCCHC9 SLC2A11 NUP214 JPX SLC25A48 MTCP1 ZNF324B BCL7A CARF MIR4783 DCUN1D2 NDUFA3 QNG1
ARHGEF19 SEPTIN7P2 ICE2 DPY30 TBC1D31 DKK1 RARS2 IL17C ARFIP1 MRPL13 EFCAB7 SGO2 LOC100507589 STX3 CENPF IPO13 ABCB8 EPHX4 GTSE1-DT GEMIN2 ATP6V1C1 SMPD2 SGPP1 CTSL RPSA2
MLXIP HERC3 CEP126 NOP14-AS1 HCK STXBP1 U2AF2 ACTN1 METTL16 MRPL17 GUSBP5 DHODH RAB9B LOC729852 CYB5R5 LOC643201 WDR12 COPS7A CDK5RAP2 ANKRD54 ANP32E RSL24D1 SLC4A2 SLC39A14 MRC2
ENTPD3-AS1 ARHGAP11A AKR7A2 TLR5 ADIPOR2 H2BC26 HSD17B12 ANAPC16 PRKAG1 RUBCN LOC100133991 HYCC2 LOC440288 SEPTIN10 ENPP4 PIAS1 PGAP2 CDK5RAP3 MICOS10-NBL1 MTMR10 GCN1 CARMIL3 IRF5 TMEM198B SDCBP
TPR NEDD4 MTSS2 TMEM107 PHOSPHO2-KLHL23 NFATC2 TRIM35 LRBA PREB TSKU PTRHD1 NXPE3 TIGAR AIG1 ARNT2 NAT9 PPCDC QDPR SPTSSA SQOR SNX19 NTHL1 ABCA15P NARS1 RAB11FIP1
STX6 TNRC18 PTPN11 RAB11A C1QBP MMD PSMD4 CENPH PDXDC2P IREB2 E2F7 ANKRD13C ITPR2 AP5S1 TATDN2 MRPL42 DCTPP1 TASOR AKR1A1 NIPA2 PIGC PIDD1 PRORSD1P TEDC2 ULBP2
DNAAF1 FBXO45 ZC3H13 NBEAL2 LOC100288846 TADA3 ARHGAP33 TSTD2 IL4R CEP135 ADAMTSL5 DDX52 GPBP1 OGFRL1 ZFYVE1 TRIM56 MAPT ASAP1 EIF3D ALDH4A1 SLC39A9 SMC2 SRSF3 ETV3 AARD
CYP4V2 ATP1B3 SNRNP70 TRAPPC13 LSM10 HMGN1 LOC391322 KNOP1 ZNF837 MGRN1 RETREG3 RTN4 TRAF4 SCAMP5 COX8A AQR SLC35F6 TAF1A FBXO41 LUC7L3 MED18 ITPR3 MAT2A CDK16 SEC24C
KIF14 PLEKHM3 CHMP4C EXOSC3 TMEM54 CD55 LAMC3 MCM10 FBXO25 RPL31 MRPL30 BSPRY RPS6 FECH NAF1 LHFPL1 LOC148413 CCDC74A AP1M1 SIPA1L3 MIR4707 ARNT ABHD18 UPF3B RPUSD2
PHLDA2 RANBP6 VTI1A SNAPC2 DDOST RAD51 TRMT2A CARMIL1 MIR3178 HOXC6 SRP9 UBB SLC35E2B ORC1 LSM4 H1-3 ZNF396 ACAP2 MIR760 RPS19 TRA2A AGL ZNF778 ORMDL1 ZNF572
KCNS2 ATP6V1F ADGB ZNF846 UBE2W CASTOR3P NEK2 RHBDF2 GAK ARL2BP COL12A1 RAB33B FOXO3 SKIDA1 LGALS3 RMC1 EFCAB12 HEBP2 ANKRD13C-DT USP32 PALS1 TRIR HACD3 MYL6B ZNF142
DHX30 CSTF2 TBK1 PDXDC1 EMC8 HMBS PCNA-AS1 WDTC1 LMNB2 TOP2A ABCB10 RNGTT IQGAP3 TCEAL3 RC3H2 GGA1 LOC644714 RPL24 PGM2 GABPA CCM2 CCDC28A SPOUT1 UBA52 TBC1D17
NHLRC2 LMBR1L CETN3 FHOD1 NDRG1 TICRR ZNF620 DCAKD STAU1 COX6A1 PVR RBM34 FGFR1OP2 VPS13D TGIF2 SREK1 PCLAF DNAJC25 YTHDC2 AOPEP NRDC POLR3A ANTKMT SYBU PTPN6
ACER3 ZNF568 B4GALT4 VWA2 RWDD1 SLAIN2 UFL1 SNORA50C DDX50 IL10RB SUB1 CFAP68 SARNP NHSL1 FAN1 DRC8 PHF20 PDP2 TMEM175 BBS2 AFF1 ITGB3BP CAPZA2 ZNF418 TMEM131
ASB16-AS1 DGKH SEC24A ADGRG1 HNRNPH2 PLEKHA3 ARMC2 SSR3 ADAM22 OTULIN ELP4 MTMR8 ZNF836 ZNF397 ELAC1 CDKN3 RUVBL1 SNAI3 TPM1 UCHL5 NR2C2AP SETD7 CANT1 TBC1D10A PDLIM1
